Epilepsy, Myoclonic, Infantile
Homo sapiens, DisGeNET, all sources

UMLS: C0917800
Class: Disease or Syndrome

Score 0.3 or more (10):
TBC1D24, PMP22, POMC, SCN1A, SCN9A, STXBP1, RAPGEF2, CPLX1, TNRC6A, SAMD12

Score below 0.1, mostly text-mined (1):
ARF6
